Set: RPN11
Species: Saccharomyces cerevisiae
Database: YeastEnrichr library PPI Hubs BioGRID 2018
Set type: interaction partners of the named gene

Genes (795):
RPS20, PRO3, IMD3, YMR099C, NMA111, TRX1, YEF3, NFI1, RPS3, MET13, YHR214C-C, HXT3, PUP1, SUB2, RPL17B, RVB2, RPN8, VMA5, HXK2, RUB1, CPR1, YLR227W-A, GCN1, HRR25, HSP12,
NCE102, TMA20, RPL6A, VMA10, URA2, WRS1, SHB17, NIP1, ZEO1, GCD6, NPL3, COF1, REG1, ATP1, TRP3, RPS0A, YMC1, ZPR1, POR1, YLR225C, HMF1, HSP26, IMD2, ADH3, ACT1,
PET9, FIG1, VMA4, YPR137C-A, ELO3, APE2, RSP5, SPT16, RNR2, RPO21, ARB1, COR1, TEF1, RIB1, RPN2, KAR2, UBP3, HRT3, VMA1, HIS4, YPR148C, CAJ1, FAS2, YML045W-A, SHP1,
BUB3, RPL19B, ILV3, UBC, HRP1, IDP1, PAP1, KTR1, RPL5, DBP2, UBP6, BAT1, SPE3, ALO1, HCH1, YER159C-A, TRP2, SUP35, CDC12, UBC4, PGM1, RPS5, GLO3, TPM1, TRM8,
CAM1, NOG1, RPN1, OXP1, CYC8, PHO13, SVL3, XPT1, VPS1, TPS2, CCT7, GRX1, RPL8A, ARO1, QRI1, LYS20, BAT2, ALD5, TUB2, HIS5, YCP4, YSA1, TPA1, FUS3, SAM2,
PRO1, YET3, RPN11, FAA1, SAC6, SFB3, TIF1, YER138C, DCP2, SEM1, RPS2, RPN3, RPS11B, GUK1, ARC35, PYP1, RPL16B, YPK1, BMH1, RPS27B, ADE16, NOG2, YER160C, GGA2, AHP1,
RPL10, CHO1, RPS11A, OPI3, SAR1, RPB2, RPL11B, RVS167, HSP60, RPG1, YBR012W-A, SEC24, YER137C-A, LAT1, ACL1, NAP1, NAS6, HEF3, THS1, GCV2, YBR053C, ADE12, SQT1, ARF2, STS1,
EXG1, YMR046C, TCB3, PSA1, TRR1, PPX1, GPP2, RPL7A, PAB1, SSS1, YNL054W-B, RPS27A, DBP5, PGI1, TPS3, YOR142W-B, ZWF1, BBC1, GUS1, SEC23, YMR051C, YHI9, AAT2, KRS1, RPL6B,
YDR316W-B, AAC3, INO80, PAA1, ARO2, ADE13, PDC1, TAE1, PUP3, RCK2, COP1, RPT6, NOP56, RPS9B, TUM1, ABP1, SSA2, CDC19, RPL23A, YGL039W, RPN10, TIF2, IDI1, RPN9, CYS4,
PRE10, SSB1, DHH1, RPS6B, GIS2, YKT6, RTN1, PNG1, YGR161C-D, TOM70, SEC13, UFO1, ARG3, SCS7, MIR1, DOA1, DDR48, PTC2, APT1, BLM10, SST2, YJR029W, CCT4, GVP36, YOL103W-A,
SSA1, GCD11, RPS7B, THR1, PDC5, CMP2, YDR210C-C, YOR142W-A, NUP133, MET6, PIL1, RGD1, LEU4, SEC14, RSC8, RPL12B, BFR1, SEC61, TCP1, YBP1, SER33, RPL4B, TEF4, VAS1, SEC27,
ARO3, TPI1, RPA190, NTH1, YOL103W-B, YPR1, YPT1, CCT2, HSM3, CYC1, ARP5, GLN4, YDL124W, PCM1, PDS1, ERG10, KAP104, CAR1, NPA3, ACL4, CDC48, CKA2, ARG5, RPS14A, MET14,
RPN13, DAK1, PRE4, TSL1, HBT1, LSP1, RPS18A, SSC1, DYS1, CHC1, TRX2, RHO3, HSP82, RPS22A, EMW1, OYE2, RPL18B, SCP160, ATP2, PRE1, SBA1, TRP5, NIT3, ARF1, RVB1,
RPN5, ARI1, ASC1, DED1, YNL284C-A, FUN12, YBL005W-A, RFC3, URA7, FUB1, ADK1, SRP1, CPA2, GPM1, TUB1, ADE5, MYO5, YJR028W, ASN2, YPL257W-A, VAC8, PSE1, CRS1, SBP1, SLT2,
RPN12, PPT1, SSA4, HMT1, GET3, RPT2, APA1, SEC4, PRS3, TDH2, FRS2, TYS1, YDR365W-A, YMR027W, NIF3L1, ADO1, YNL108C, MET17, YPR158W-A, MOT2, ECM29, PMI40, FRD1, TDH1, UBA4,
GLY1, RPS0B, SAM1, RRP43, ERG26, RHO1, ADH6, ERG9, ARP3, ARO8, PLN1, ASP1, LYS21, PRE8, YHR020W, ADH1, ZUO1, YNL208W, LEU1, ARG1, RVS161, GRS1, TMA19, SPG5, GCS1,
YBR012W-B, RPL21B, AHA1, SEC21, ARL1, RPS4B, UBA1, YDR316W-A, SNZ1, PDB1, LSB3, PRE2, RPL15A, YLR035C-A, FRA1, RPN7, GLN1, YLR179C, YGR054W, RPC40, RPL27B, RPS26B, RCN2, NPT1, OAC1,
MBF1, SKP1, QCR2, PRE9, PRM3, RPT1, RPL30, FRS1, ARC40, GUA1, YRB2, YDR210C-D, ARX1, RPL33A, PUP2, GFA1, TPD3, RPL8B, YDR170W-A, CDC37, YMR315W, RAD23, ULP2, FSH3, DPS1,
TIF3, CCT6, HSP104, LSG1, DLD3, GSC2, ASG7, SCL1, ESC1, VMA13, YKR018C, RPS12, PRE3, FAS1, FAA4, ALD4, SHM2, TFG1, MRH1, DED81, ALD6, SER3, GND1, SUA7, MXR1,
HIS7, SER1, NEW1, LIA1, ABF1, YMR050C, SXM1, VIP1, YNL284C-B, SCS2, ERG13, GSP1, VMA2, RPL4A, SSA3, SSD1, ERG5, SOD1, GPN3, TOM1, RBK1, RPL21A, PAN5, IDH2, DFM1,
CCT8, RPS10A, HOM6, NOP1, HGH1, NCL1, RPL43B, YOP1, SSE1, CDC42, YIL108W, NPR1, PMT1, KAP123, NAT3, CIT1, RPS17B, ENO2, NRE1, RPL9A, MET10, ILV2, IMD4, RLI1, SGT2,
QNS1, MLP2, ILV6, RPS1A, HTS1, YOR283W, DCS1, RPS10B, AKL1, ENB1, MES1, CYC7, TIF4631, AIP1, PTC3, UGP1, DUG1, RPL33B, RPL35B, PUF4, RPL1B, FUM1, MEU1, SAC1, SIS1,
DPM1, PRT1, ILV5, SSB2, BDH1, GDE1, NAM7, YPT31, RPS23A, YGR038C-A, ACS2, PST2, NUG1, BMH2, YDJ1, YGR027W-A, GPD1, PGK1, RPL20A, ESS1, AAH1, TAL1, GDH1, RGI1, BNA3,
RGD2, IFA38, CDC28, CMD1, IKI3, RPL14B, PRO2, ERG1, GLT1, ADE6, TIF5, RPS1B, ADE4, FBA1, PMA1, ERG6, XRN1, RPL13A, ARP2, YHM2, YRB1, RNR4, PRS5, TAF14, HYP2,
RPL25, YMR045C, ADE3, CAR2, CUZ1, UBP14, RPL16A, INP53, GPD2, HEM2, PRE7, RPT5, GLC7, RPN14, ELP2, NGL2, CAN1, EDE1, CMK2, RBG2, ARA1, FUR1, SND3, ERG2, YIP3,
CPA1, MSN2, ASN1, YPL088W, TKL1, CPR6, YGR161C-C, HXK1, NIP7, TDH3, ILS1, RPS19B, GSH1, SEC53, PHO85, YGR109W-A, PRS2, RNR1, PNC1, VPS74, RPS13, NMD3, SPT5, APE1, ORA1,
RPS24A, DSK2, SEC17, VPH1, ATG12, ARO4, EFB1, KRE2, MMS22, GDI1, STI1, HIS1, OLA1, MVD1, GRE3, SEC18, CRM1, LSC2, PDA1, EHT1, SUP45, RPC82, FCY1, BNA1, GPP1,
YPR158C-C, TPS1, YHB1, SPF1, CRG1, MAP1, FKS1, CLU1, TIM23, DBF2, ERV14, PRE5, HOM3, MSC7, GCN20, YNL054W-A, TSA1, SES1, OLE1, UBI4, OSH6, SRP54, RPP0, CYT1, SAH1,
CBF5, BCY1, LAP3, DDI1, MET5, PRS1, CHP1, ESA1, YDR261C-C, MYG1, ADE2, ABP140, ALA1, GCN4, DPH2, HCR1, CDC60, RPS16B, HAL5, YBL005W-B, RAS2, RPS15, RPB5, RTG2, SFA1,
EST1, TEF2, YLR256W-A, GLK1, CCT3, RPN6, IRC24, ACO1, TUF1, HOG1, HOM2, SIZ1, CBR1, DNM1, PDX3, PFK1, YAR010C, SUI3, PCS60, NCP1, URA5, RPT4, TMA22, KES1, STM1,
EFT1, FPR1, RNH70, NAT1, LOG1, PRE6, SRV2, PUF3, ENO1, ERG20, YDR098C-A, VMA6, DBP3, SEC26, SUI2, RPA135, UBP13, MRX18, SSZ1, HUL5, GBP2, THR4, RNA1, YDR341C, CUE5,
RPS8A, YGR027W-B, YJR026W, ERV2, MAE1, EGD2, NAB2, POL30, IPP1, HSC82, RRS1, RAD50, SOK1, RPT3, PFK2, YML040W, CCT5, EFT2, YLR157C-A, CCR4
